microRNA set: KRTAP10-6
Species: Homo sapiens
Database: miEAA, miRTarBase mature

microRNAs (1):
hsa-miR-335-5p
